# EOL1_HAEMATOPOIETIC_AND_LYMPHOID_TISSUE

Organism: Homo sapiens
Source: Harmonizome dataset CCLE Cell Line Proteomics
Set type: cell line
Association: gene-cell line associations by differential expression of genes across cell lines
Measurement: protein expression by mass spectrometry

Chronic Eosinophilic Leukemia, NOS cell line (Cancer Cell Line Encyclopedia)

Genes (306):
TATDN2, CEP76, CHLSN, CTSF, SLC66A2, DENND6A, CLSTN3, MRPL48, EME1, PLPP6, FAM120C, DENND2B, TGM3, SPCS2, B4GALNT1, SLC44A2, COA4, ARFGEF2, TSKU, ZDHHC13, THUMPD2, SOX5, AZF1, GGT7, AFF4,
ARHGEF16, ERBB4, PYCR3, DST, LEPROT, BCAS1, SNCA, PLCB1, MCFD2, TMEM62, NMNAT3, SLC16A2, CAMK1, MTX3, FLCN, PRCP, CAVIN3, PALD1, MX1, RBM27, MARCKS, CORO2A, PTPRS, SYNE2, STEEP1,
LZTS3, AP3S1, CDKN2AIP, CTNNB1, KLF16, POLR2L, GSTT2, RTN4, OSGEPL1, DHCR7, UQCC2, TMEM9, CAV1, PBXIP1, SMG1, AKAP6, PPP3CC, RND3, LAD1, ETS1, PARD3, HNRNPU, RPAP2, TRIOBP, CREG1,
RNF135, SUMO2, AP1S3, RPL6, GPX3, PARVB, TJP3, PUF60, SPHK2, PDZD11, AJUBA, HNF1A, PSMA2, RRP8, RNF5, AFP, PALS1, MRPL19, ST13, DVL1, TMCO1, CD59, RIOX2, OTUD7A, STX18,
SON, INO80B, GSTO1, GTF3C6, FPGT, SDF4, COL6A2, DDX39A, CCNL2, KRT73, OAS3, PMF1-BGLAP, NECTIN1, ARMCX3, PSMA8, TMEM51, LAMB3, FBL, METTL8, CLUH, PCBP4, EFNA1, ATP8A1, H2AX, GAS7,
PDCD4, PCDHGC4, API5, ESRRA, MISO1, UBR7, UBAP2L, TM7SF2, COMMD3-BMI1, ACADSB, WDR55, RHBDF2, RAPGEF1, AP1B1, VARS1, ANXA7, PREPL, COA1, RP9, TCEAL4, RABEP1, JUN, LIPE, GPHRB, ABI2,
TMED4, STN1, EFEMP1, CASP7, PPP1R9A, CSTF2, LYPD3, CPEB3, COPS4, MAP1LC3A, NECTIN2, FRYL, MRPL53, HM13, HMGA1, BIN1, RAB23, ZEB1, TRIM56, HNRNPAB, JPH2, FZD1, TOM1, SAXO6, DNAJC12,
EXTL2, SMARCD1, S100A10, LLGL1, HNRNPDL, FADD, PHB1, BPHL, IVNS1ABP, MEAK7, RBBP8, CASK, CAVIN1, RAVER1, NUP107, MRPL51, UQCRQ, SCRN2, PARD3B, ICOSLG, ANP32A, MRPL27, ADCY6, PDK3, RHBDD2,
BRI3, UQCRC1, COQ6, TMEM109, RHBDD3, KRT75, CIAO1, KIF1A, UXT, PES1, STRAP, SRFBP1, KBTBD2, SPINT2, MORC3, IRF2BP1, TMEM132A, PRAF2, SDHA, RBMS1, CLIC6, GDE1, SRSF6, FAM241A, SEC31A,
SLC38A10, FTO, SPATS2L, ITGA6, AKAP4, FAM8A1, ACP5, SMARCC2, KRT84, TMEM141, SLC39A6, TENM3, CHKB, RABIF, FBXL12, CTTNBP2NL, WLS, SERPINB9, HAT1, ZBTB43, GNS, BRD9, NBN, SNX9, RUSC1,
FSTL1, NPTN, EFNB2, HSD17B12, NOL3, E2F3, VGF, EPB41L1, RXRG, SCAMP2, CTDP1, RNF2, MTG1, MAN2B2, CDK17, DMTN, TAPT1, FIP1L1, ANKS1B, TUBA3C, PPIL4, TMUB2, MTDH, HTT, INPPL1,
KIF5C, RNPS1, ATP5ME, ANAPC1, ALDH1A2, ZNHIT1, TMEM126A, ERCC8, WWC3, HIP1, EXT1, TPM1, SEC23IP, MVB12A, HMGN1, LAMP1, RUFY1, ARHGAP5, REPS1, MTHFSD, TLE1, MYOF, HSD17B7, TPM2, NDUFA10,
ZNF777, GUSB, TCHH, LRRFIP2, GTF2H3, BIRC5

Link: https://depmap.org/portal/cell_line/EOL1_HAEMATOPOIETIC_AND_LYMPHOID_TISSUE
